Organism: Homo sapiens
Source: Enrichr library Elsevier Pathway Collection
Set type: genes taking part in a curated pathway
Resource: http://www.transgene.ru/disease-pathways/

Genes (85):
CALCRL, SRC, CACNA1C, ADRA1A, BDKRB2, ADRA1D, BRAF, HTR7, ROCK1, RAP1A, ACTA2, ADRB1, CACNA1B, PLCB1, CHRM2, PPP1R14A, RHOA, GNA13, CHRM1, GNAI3, PDE5A, MYLK, ADORA2A, CNR2, GNA15,
MAPK3, MYL9, EDNRA, HRH1, PTGIR, HRH2, ADRB2, GNAQ, PDE4A, PTGER4, GNAO1, GNAI1, GNAI2, PTGFR, PTGER2, TRPV1, MAPK1, PDPK1, FARP1, GNA12, EDNRB, HTR6, RASGRF1, CNR1, RAF1,
HTR1E, HTR1F, GNAS, HTR1B, ADORA2B, EDN1, AKT1, ARHGEF1, ITPR1, NOS3, RAMP1, HTR4, MAP2K1, ARHGEF12, PTGER1, BDKRB1, EDN3, r_Pde4dl1, ADRB3, HTR1A, AKAP13, GNA11, PTGER3, CALCA, ADRA2C,
MAP2K2, ADRA1B, HTR1D, CALD1, CAMK2A, RASGRP1, PTGDR, NOS1, PRKD1, CHRM3

Gene list: Vascular Motility
